protein targeting to lysosome
Mus musculus, miEAA, miRPathDB GO Biological process mature

microRNAs (6):
mmu-miR-141-3p mmu-miR-200a-3p mmu-miR-448-3p mmu-miR-615-5p mmu-miR-669i mmu-miR-669j
